GO term: type I hypersensitivity
Species: Homo sapiens
Database: Gene Ontology annotations
Description: An inflammatory response driven by antigen recognition by antibodies bound to Fc receptors on mast cells or basophils, occurring within minutes after exposure of a sensitized individual to the antigen, and leading to the release of a variety of inflammatory mediators such as histamines.
Identifier: GO:0016068
Synonyms: immediate hypersensitivity response
Parent terms: is a hypersensitivity; is a immunoglobulin mediated immune response
Aspect: biological process
Evidence codes: IDA direct assay; IMP mutant phenotype

Genes annotated directly (2):
- FCER1A (Fc epsilon receptor Ia): involved in, IMP PMID:8551243
- IGHE (immunoglobulin heavy constant epsilon): involved in, IDA PMID:8551243
